Organism: Rattus norvegicus
Source: Gene Ontology annotations
Aspect: biological process
Evidence codes: IEA electronic annotation

Genes annotated directly (1):
- Xpot (exportin for tRNA): involved in, IEA

GO term: tRNA re-export from nucleus
The directed movement from the nucleus to the cytoplasm of a tRNA that was previously exported to the cytoplasm and then imported back into the nucleus. The processes of primary tRNA export and secondary export (re-export) can be distinguished because in organisms in which tRNA splicing occurs in the cytoplasm, the export of a mature tRNA must occur by re-export.
Identifier: GO:0071528
Synonyms: tRNA reexport from nucleus
Parent terms: is a tRNA export from nucleus
